mitochondrial intermembrane space chaperone complex
Rattus norvegicus, Gene Ontology annotations

mitochondrial protein-containing complex localised in the mitochondrial inner membrane space that chaperones proteins to the TIM22 complex for insertion into the mitochondrial inner membrane.

Identifier: GO:0042719
Synonyms: small TIM complex
Parent terms: is a mitochondrial protein-containing complex; part of mitochondrial intermembrane space
Aspect: cellular component
Evidence codes: IBA biological aspect of ancestor; IEA electronic annotation; ISO sequence orthology

Genes annotated directly (5):
- Timm9 (translocase of inner mitochondrial membrane 9): part of, IBA; IEA; ISO
- Timm10 (translocase of inner mitochondrial membrane 10): part of, IEA; ISO
- Timm8a1 (translocase of inner mitochondrial membrane 8A1): part of, IEA; ISO
- Timm13 (translocase of inner mitochondrial membrane 13): part of, IBA; IEA
- Timm10b (translocase of inner mitochondrial membrane 10B): part of, IBA; ISO
